Disease: nonsyndromic deafness
Species: Homo sapiens
Database: Alliance of Genome Resources disease annotations
Description: An auditory system disease that is associated with permanent hearing loss caused by damage to structures in the inner ear and/or the middle ear, which is not associated with other signs and symptoms.
Identifier: DOID:0050563
Synonyms: isolated deafness; Nonsyndromic Hearing Impairment; Nonsyndromic Hearing Loss; nonsyndromic hearing loss and deafness; undifferentiated deafness
Parent terms: is a Deafness
Child terms with annotated genes: autosomal dominant nonsyndromic deafness (73); autosomal recessive nonsyndromic deafness (93); X-linked nonsyndromic deafness (9); drug-induced hearing loss (1); Y-linked deafness (1)
Evidence codes: IAGP association of genotype and phenotype; IEA electronic annotation

Associated genes (14):
- ALG10 (ALG10 alpha-1,2-glucosyltransferase): implicated via orthology, IEA based on Alg10 (Mmu)
- ALG10B (ALG10 alpha-1,2-glucosyltransferase B): implicated via orthology, IEA based on Alg10 (Mmu)
- DYNC2H1 (dynein cytoplasmic 2 heavy chain 1): implicated via orthology, IEA based on btv (Dme)
- GJB2 (gap junction protein beta 2): implicated via orthology, IEA based on gjb8 (Dre)
- GJB6 (gap junction protein beta 6): implicated via orthology, IEA based on gjb8 (Dre)
- IQGAP3 (IQ motif containing GTPase activating protein 3): implicated via orthology, IEA based on iqgap3 (Dre)
- KLC2 (kinesin light chain 2): implicated via orthology, IEA based on Klc2 (Mmu)
- LRP5 (LDL receptor related protein 5): implicated via orthology, IEA based on lrp5 (Dre)
- METTL13 (methyltransferase 13, eEF1A N-terminus and K55): implicated, IAGP
- MTO1 (mitochondrial tRNA translation optimization 1): implicated via orthology, IEA based on MTO1 (Sce)
- PPIP5K2 (diphosphoinositol pentakisphosphate kinase 2): implicated via orthology, IEA based on Ppip5k2 (Mmu)
- TBC1D24 (TBC1 domain family member 24): implicated, IAGP PMID:26371875
- USH2A (usherin): implicated, IAGP PMID:23767834
- WFS1 (wolframin ER transmembrane glycoprotein): implicated via orthology, IEA based on Wfs1 (Mmu)

Further genes annotated to more specific terms (156):
CABP2, DIAPH2, GPRASP2, AFG2B, DIAPH1, EYA4, ACTB, COL4A6, CDC14A, DCDC2, GRB2, MYO6, PJVK, GJB3, EPS8L2, PI4KB, MYH14, TNC, MCM2, WBP2, ESPNL, TPRN, STRCP1, TOMT, TMEM132E,
SLC26A4, ATP2B2, TBL1Y, WHRN, LHFPL3, SPNS2, CDC14B, LMX1A, GRXCR1, MIR96, OTOA, NARS2, TMEM43, ATP6V1B1, TECTA, ESRP1, S1PR2, GREB1L, TRIOBP, MET, TMPRSS3, GIPC3, TRRAP, ATP11A, CIB2,
MAP1B, KARS1, TSPEAR, REST, SCD5, CLIC5, SLC26A5, THOC1, FOXI1, ROR1, PKHD1L1, TMC1, POTEKP, ACTG1, CLRN2, MSRB3, MYO15A, MPZL2, CCDC50, MARVELD2, PCDH15, ELMOD3, ACTL7A, PDZD7, HOMER2,
ESPN, BDP1, POU3F4, ADCY1, CLDN14, SIX1, RIPOR2, KITLG, GSDME, KCNQ4, PTPRQ, GRXCR2, PRPSAP2, TRMU, CD164, SLC44A4, OTOGL, LRTOMT, GAB1, PNPT1, PRPSAP1, CLDN9, HGF, KCNJ10, TMTC4,
OTOG, ACTC1, ESRRB, STX4, GAS2, DIABLO, ACTA2, TMIE, LHFPL4, PRPS1, SERPINB6, STRC, ABCC1, LHFPL5, ILDR1, PLS1, GRAP, MINAR2, OSBPL2, MYH9, ATOH1, RDX, ACTBL2, EPS8, DMXL2,
SMPX, GRHL2, ACTA1, POU4F3, MYO3A, AIFM1, USH1C, CDH23, GPR156, PDE1C, LOXHD1, EPHA10, DIAPH3, ACTG2, TRPV4, DSPP, CRYM, COL11A2, SLC17A8, SYNE4, CEACAM16, COL11A1, NLRP3, P2RX2, COCH,
MYO7A, SLC12A2, CDC14C, OTOF, USP48, PRPS1L1
